Set: serine hydrolase activity
Species: Homo sapiens
Database: Harmonizome dataset GO Molecular Function Annotations 2015
Description: Catalysis of the hydrolysis of a substrate by a catalytic mechanism that involves a catalytic triad consisting of a serine nucleophile that is activated by a proton relay involving an acidic residue (e.g. aspartate or glutamate) and a basic residue (usually histidine). (Gene Ontology, GO_0017171)
Link: http://amigo.geneontology.org/amigo/term/GO:0017171
Set type: molecular function

Genes (169):
KLK12, PCSK6, F10, PRSS53, MMP2, SEC11C, C2, KLK5, KLKB1, F7, CTSH, TMPRSS11D, MASP2, F12, PRSS2, PRSS37, PROZ, C1RL, PARL, SCPEP1, TMPRSS12, PRCP, CFI, DPP10, HTRA1,
RHBDD3, F5, CFB, KLK7, TPSAB1, OVCH1, PRSS1, PRTN3, GZMH, CLPP, KLK3, CELA2B, MASP1, KLK13, TMPRSS11F, ENDOU, TMPRSS4, TPSG1, RHBDF2, SEC11A, PCSK9, LONP2, DPP7, AADAC, CFD,
KLK1, TMPRSS3, RHBDD1, AZU1, PREPL, KLK14, HPN, DPP4, HABP2, PRSS54, PRSS46P, CELA3B, RHBDL2, PRSS27, RHBDD2, PLG, PCSK2, HTRA2, TMPRSS6, TMPRSS11A, TMPRSS2, RHBDL3, DPP8, CTSA, DPP9,
LONP1, CMA1, RHBDF1, ST14, LTF, GZMM, CTRB2, CTSC, PRSS3, CPD, APEH, PRSS45P, PRSS8, PLAT, PCSK7, ELANE, ACHE, CORIN, TMPRSS9, PRSS16, PRSS42P, KLK2, CELA3A, HGF, PCSK4,
CTRL, PLAU, KLK11, TPP2, IMMP1L, GZMA, F11, PRSS21, TMPRSS11E, TMPRSS13, PRSS38, TPSD1, PRSS33, PRSS58, PREP, GZMK, PRSS57, KLK8, GZMB, CELA2A, CTSG, PRSS36, F2, CPVL, PCSK1,
MST1, RHBDL1, C1R, TMPRSS11B, DPP6, TMPRSS7, PRSS56, RELN, PRSS12, MBTPS1, HTRA3, CTRC, TMPRSS5, MST1L, MMP8, F9, FAP, PRSS22, TMPRSS15, HTRA4, PRSS55, KLK15, RBP3, ZFYVE9, KLK9,
ACE, ACR, KLK6, HGFAC, TYSND1, PRSS50, IMMP2L, NAALAD2, PROC, PRSS48, F8, PRSS41, KLK4, C1S, CELA1, PCSK5, KLK10, TPP1, FURIN
